Streptomyces bingchenggensis BCW-1: curated Gene Ontology annotations
Source: UniProt-GOA
Evidence codes: IDA direct assay; ISS sequence or structural similarity

carbohydrate catabolic process (biological process, GO:0016052)
- SBI_01856 (D-galactonate dehydratase family member SBI_01856): involved in, IDA PMID:24697546

terpene metabolic process (biological process, GO:0042214)
- SBI_08956 (Geranyl diphosphate 2-C-methyltransferase): involved in, ISS
- SBI_08957 (Terpene synthase): involved in, ISS

C-methyltransferase activity (molecular function, GO:0008169)
- SBI_08956: enables, ISS

S-adenosylmethionine-dependent methyltransferase activity (molecular function, GO:0008757)
- SBI_08956: enables, ISS

gluconate dehydratase activity (molecular function, GO:0047929)
- SBI_01856: enables, IDA PMID:24697546

magnesium ion binding (molecular function, GO:0000287)
- SBI_01856: enables, IDA PMID:24697546

terpene synthase activity (molecular function, GO:0010333)
- SBI_08957: enables, ISS
